Phenotype: mesothoracic segment border muscle cell
Species: Drosophila melanogaster
Database: FlyBase phenotype annotations (phenotypic class, or the anatomical structure affected)
Description: Any muscle cell (FBbt:00005074) that is part of some mesothoracic segment border muscle (FBbt:00058369).
Identifier: FBbt:00000538
Synonyms: mesothoracic pleural internal transverse muscle cell; T2 pit cell; T2 SBM cell
Parent terms: is a segment border muscle cell; is a mesothoracic lateral transverse muscle cell; part of mesothoracic segment border muscle

Genes whose perturbation gives this phenotype (1):
- insc (inscuteable): insc<3> PMID:9347916
